Gene list: TG(20:1(11Z)/20:2n6/18:3(6Z,9Z,12Z))
Species: Homo sapiens
Database: Harmonizome dataset HMDB Metabolites of Enzymes
Link: http://www.hmdb.ca/metabolites/HMDB50628
Set type: metabolite
Association: protein-metabolite associations by manual literature curation
Measurement: association by literature curation

Genes (34):
- APOA1 (apolipoprotein A1)
- APOA4 (apolipoprotein A4)
- APOA5 (apolipoprotein A5)
- APOB (apolipoprotein B)
- APOC3 (apolipoprotein C3)
- APOE (apolipoprotein E)
- CD36 (CD36 molecule (CD36 blood group))
- CEL (carboxyl ester lipase)
- CES1 (carboxylesterase 1)
- CETP (cholesteryl ester transfer protein)
- CPT1A (carnitine palmitoyltransferase 1A)
- CPT1B (carnitine palmitoyltransferase 1B)
- CPT2 (carnitine palmitoyltransferase 2)
- DGAT1 (diacylglycerol O-acyltransferase 1)
- DGAT2 (diacylglycerol O-acyltransferase 2)
- LIPA (lipase A, lysosomal acid type)
- LIPC (lipase C, hepatic type)
- LIPE (lipase E, hormone sensitive type)
- LIPF (lipase F, gastric type)
- LIPG (lipase G, endothelial type)
- LPL (lipoprotein lipase)
- MGLL (monoglyceride lipase)
- MOGAT1 (monoacylglycerol O-acyltransferase 1)
- MOGAT2 (monoacylglycerol O-acyltransferase 2)
- MOGAT3 (monoacylglycerol O-acyltransferase 3)
- MTTP (microsomal triglyceride transfer protein)
- P4HB (prolyl 4-hydroxylase subunit beta)
- PLB1 (phospholipase B1)
- PNLIP (pancreatic lipase)
- PNLIPRP1 (pancreatic lipase related protein 1)
- PNLIPRP2 (pancreatic lipase related protein 2 (gene/pseudogene))
- PNPLA3 (patatin like domain 3, 1-acylglycerol-3-phosphate O-acyltransferase)
- PNPLA4 (patatin like domain 4, phospholipase and triacylglycerol lipase)
- SLC27A1 (solute carrier family 27 member 1)
